# CDP phosphatase activity

Organism: Gallus gallus
Source: Gene Ontology annotations
Aspect: molecular function
Evidence codes: IEA electronic annotation; ISS sequence or structural similarity

Catalysis of the reaction: CDP + H2O = CMP + phosphate.

Genes annotated directly (5):
- A0A8V0XQY2: enables, IEA
- ENTPD5 (ectonucleoside triphosphate diphosphohydrolase 5): enables, ISS; IEA
- ENTPD6 (ectonucleoside triphosphate diphosphohydrolase 6): enables, IEA
- ENTPD4 (ectonucleoside triphosphate diphosphohydrolase 4): enables, IEA
- ENTPD2 (ectonucleoside triphosphate diphosphohydrolase 2): enables, ISS; IEA

Identifier: GO:0036384
Synonyms: CDPase activity; cytidine diphosphatase activity; cytidine-diphosphatase activity
Parent terms: is a nucleoside diphosphate phosphatase activity
